HOXD10 (homeobox D10)
Homo sapiens, ChEA3, ARCHS4 co-expression library

Content: the 300 genes whose expression follows the factor's most closely across public RNA-seq samples

Co-expressed genes (300):
HOXD11 HOXD9 IRS4 HOXD13 HOXD4 HOXD12 HOXC4 PAX2 DKK2 FOXC1 HOXA11 MEOX2 HOXB6 ZNF703 HOXA10 SMC1A ZNF711 KLHL15 HOXD8 AMOT HOXB9 SPEN HOXC6 CSNK1E HOXC11
DDX11 HOXB3 BCOR POLE KRTAP10-4 HOXA5 ZNF768 CDH24 KDM5C SAMD11 TICRR TMEM132E NID1 MTA1 FZD1 MAZ ZNF503 SIX1 GTF3C1 PRRC2B HOXC10 MDC1 HOXD3 SRCAP RNF40
SCML1 IQGAP3 GOLGA2P7 RPS4X PRPF8 NR2F2 CDK16 MBD3 EEF2 HOXA13 LCE2A PRRC2A UNC5B UBA2 PIP5K1A MYBBP1A CDC25A KCTD15 TRRAP DHFR PRKDC PARP1 DDX17 HUWE1 ILF3
LMNB2 HNRNPUL1 SOSTDC1 SRRM2 ESPL1 SERBP1 HOXC12 HNRNPU FKBP10 EXO1 UBA1 NPHS2 BRD2 HNRNPL RPL4 PNMA5 PKN3 KIF7 NUP205 ACIN1 TOMM20 PRR9 CDKN2A HOXA9 CDT1
TBX18 WIF1 HOXA6 ZNF598 SNRNP70 PRC1 SSRP1 NSD1 SMO RRP1B FBXO17 NR2F1 HOXB8 ADRA1D PTK7 GCN1 ADAMTS1 POLR2A SF3B3 HCFC1 TCOF1 FANCI RPS2 CHAF1A MCM4
U2AF2 KMT2D KHDC4 FUS CAD EDNRA DAZAP1 ISL2 EMILIN3 ANKRD52 ADGRA2 SETD1A NUP133 ATF4 CEBPE KRT71 TNPO2 SENP3 FANCA ZNF664 RAC3 HES4 UBR4 KMT2B DZIP1
TRABD2B KPNB1 RBBP7 DDX39B SFPQ LTBP4 SRRT SMG5 NONO SKI PKDCC INTS3 E2F1 ECEL1 MYBL2 INCENP SLFN11 ICMT NFATC4 LAMC1 NME1P1 ZNF512B GANAB FOXM1 SH3PXD2A
NEMP1 PLS3 LRP3 CDC50B RAI1 NCAPD3 AMOTL1 TMTC2 ATN1 SAMD4B NCAPD2 STRN4 ENTR1 SF3A2 UBAP2L NUP153 PPP5C TRIO COL14A1 EIF4G1 LAMB1 NUCKS1 HEY1 CHMP1AP1 LARP1
HAUS5 GEMIN4 KHSRP IGF2BP1 CAPN15 MNX1 THOP1 ADRA2C TGFB2 NAA10 POGLUT3 ZNF629 TRAP1 NSD2 AMH NUP155 TRIM28 CCNL2 CHERP HMX1 CHTF18 HERC2 B4GALNT3 DEPDC1 MTHFD1
NCR3LG1 HOXA3 TAOK2 RANGAP1 POLA1 KIF18B ERF KIF26A MEGF8 WDR62 TANC1 ZC3H7B GAS1 ATAD3A HOXC9 IPO5 ALX4 RPL7L1 WIZ SNAPC4 GTF3C4 HEATR1 CHD3 PTMS SLC7A1
NT5C3B ANTXR1 NEURL4 DHX9 TASOR2 ADAMTSL1 TPR ZNF282 NOC2L KIRREL1 VARS2 CEBPG INO80E MTOR FOXRED2 HDLBP TSPAN9 SIX4 HNRNPAB TBX1 FBXL19 PLCG1 KRTAP10-2 SELENON POM121
NUP188 EIF4G3 MCM7 MAST2 PCOLCE DDX12P CNOT1 PELP1 PES1 B4GALNT4 PTPN13 URB2 AP3D1 HASPIN SCARF2 EPB41L2 RCC1 HOXA4 URB1 CKAP5 XPOT TAF15 BTBD2 CNOT3 DARS2
